Organism: Rattus norvegicus
Source: Rat Genome Database disease ontology annotations
Evidence codes: ISO sequence orthology; ISS sequence or structural similarity

Genes annotated directly (1):
- Otog (otogelin): ISO from OMIM; ISO from ClinVar PMID:10655058; ISS from MouseDO

Disease: autosomal recessive nonsyndromic deafness 18B
An autosomal recessive nonsyndromic deafness that has material basis in mutation in the OTOG gene on chromosome 11p15.
Identifier: DOID:0110474
Synonyms: autosomal recessive deafness 18B; AUTOSOMAL RECESSIVE NONSYNDROMIC HEARING LOSS 18B; DFNB18B; OTOG-RELATED CONDITION; OTOG-RELATED DISORDERS
Parent terms: is a autosomal recessive nonsyndromic deafness; is a Autosomal Recessive Nonsyndromic Deafness 18
